# Conn Adenoma

Organism: Homo sapiens
Source: DisGeNET, all sources
Class: Neoplastic Process

Score 0.3 or more (1):
- PRKACB (protein kinase cAMP-activated catalytic subunit beta)

Score 0.1 to 0.3 (2):
- CYP11B2 (cytochrome P450 family 11 subfamily B member 2)
- KCNJ5 (potassium inwardly rectifying channel subfamily J member 5)

Score below 0.1, mostly text-mined (104):
REN, AGTR1, ATP2B3, CACNA1D, AGT, ATP1A1, CYP11B1, ENPEP, NR3C2, POMC, CTNNB1, CYP17A1, MC2R, NR4A2, ATM, CLCN2, ACE, FLNB, NR5A1, GNRHR, HSD3B2, HTR4, NPPA, PTH, KCNK5,
SLC33A1, PGR-AS1, ACTB, ADM, ADRA1A, ADRA2B, ANPEP, RHOC, AVP, BRS3, CASP3, CPA1, CRYGD, CYB5A, CYBA, DAB2, EDNRA, FH, UTS2R, GPR42, GSTA1, HSD3B1, IGF2, IL6, LGALS3,
LHCGR, MDH2, MSR1, MT3, PCP4, PLG, PTGER1, S100A6, ATXN1, SDHB, SDHD, SSTR4, THOP1, TNF, TWIST1, VDR, CXCR4, FZD4, AKR1C3, IL18R1, CACNA1H, LPAR2, ADIPOQ, SRA1, EBI3,
ATP6AP2, APBB3, CXCR6, LILRB1, UTS2, LPAR3, WNT4, ACKR3, LGR6, HPSE2, ACSS3, CALN1, NLRP3, MRGPRX3, MRGPRX4, GPR151, OXER1, YPEL4, GPRC6A, NPNT, MRGPRX1, MIR125A, MIR24-1, MIR29B1, MIR29B2,
VN1R17P, GPR166P, MIR375, LINC00273

UMLS: C0009777
